# kinase inhibitor activity

Organism: Xenopus tropicalis
Source: Gene Ontology annotations
Aspect: molecular function
Evidence codes: IBA biological aspect of ancestor; IEA electronic annotation

Binds to and stops, prevents or reduces the activity of a kinase.

Genes annotated directly (1):
- gckr (glucokinase regulator): enables, IEA; IBA

Further genes annotated to more specific terms (34):
camk2n1, spry3, pak1ip1, pkib, pkig, ankrd42, prkar1a, hexim1, prkrip1, camk2n2, spry4, prkar2b, spry1, LOC101733718, cdkn2d, spry2, deptor, deptorl, prex1, cdkn1b, prex2, prkar1b, sh3bp5l, cdkn1a, cdkn2c,
prkar2a, inka1, cdkn2b, cdknx, inka2, pkia, asb8, ibtk, LOC100488442

Identifier: GO:0019210
Parent terms: is a enzyme inhibitor activity; is a kinase regulator activity
Child terms with annotated genes: protein kinase inhibitor activity (34)
